H2AZ1 (Homo sapiens): relations recorded in MSigDB transcription factor motif sets

H2AZ1 has its expression controlled by AHR; AR; ARNT; CEBPB; CEBPD; E2F1; E2F4; FOXN1; GTF2A1; GTF2A2; HSF1; LHX3; MAX; MAZ; MEIS1; MYC; MYOD1; NR3C1; PAX6; RB1; REPIN1; SP1; TCF3; TFDP1; TFDP2.
H2AZ1 has its expression controlled by VSX1.